GO term: negative regulation of lipid storage
Species: Mus musculus
Database: Gene Ontology annotations
Description: Any process that decreases the rate, frequency or extent of lipid storage. Lipid storage is the accumulation and maintenance in cells or tissues of lipids, compounds soluble in organic solvents but insoluble or sparingly soluble in aqueous solvents. Lipid reserves can be accumulated during early developmental stages for mobilization and utilization at later stages of development.
Identifier: GO:0010888
Parent terms: is a regulation of lipid storage; is a negative regulation of cellular process; is a negative regulation of lipid localization
Regulates: negatively regulates lipid storage
Child terms with annotated genes: negative regulation of cholesterol storage (10); negative regulation of triglyceride storage (1)
Aspect: biological process
Evidence codes: IDA direct assay; IEA electronic annotation; IMP mutant phenotype; ISO sequence orthology; ISS sequence or structural similarity

Genes annotated directly (12):
- Asxl1 (ASXL transcriptional regulator 1): involved in, ISO
- Mup1 (major urinary protein 1): involved in, IDA PMID:19336396
- Fxn (frataxin): involved in, ISO
- Ptpn2 (protein tyrosine phosphatase, non-receptor type 2): involved in, IMP PMID:20484139
- Itgav (integrin alpha V): involved in, ISS; IEA; ISO
- Abcg1 (ATP binding cassette subfamily G member 1): involved in, IMP PMID:16556852
- Pparg (peroxisome proliferator activated receptor gamma): involved in, IMP (occurs in anterior wall of right ventricle) PMID:29695452; ISO; IEA
- Itgb3 (integrin beta 3): involved in, IEA; ISO
- Lep (leptin): involved in, ISO; IEA
- Nfkbia (nuclear factor of kappa light polypeptide gene enhancer in B cells inhibitor, alpha): acts upstream of, ISO
- Clstn3 (calsyntenin 3): involved in, IDA PMID:36477540
- Crp (C-reactive protein, pentraxin-related): involved in, IEA; ISO

Genes annotated directly: involved in, ISS (5):
Mup11 Mup2 Mup3 Mup4 Mup5

Further genes annotated to more specific terms (9):
Ces1a, Ces1e, Ces1f, Ces1g, Nr1h2, Nr1h3, Ppara, Trem2, Ttc39b
